# TG(20:2n6/18:2(9Z,12Z)/22:2(13Z,16Z))

Organism: Homo sapiens
Source: Harmonizome dataset HMDB Metabolites of Enzymes
Set type: metabolite
Association: protein-metabolite associations by manual literature curation
Measurement: association by literature curation

Genes (34):
MGLL, SLC27A1, APOA5, MOGAT2, CD36, LIPE, CPT2, APOA4, CES1, LIPG, MOGAT3, DGAT1, PNPLA3, MOGAT1, LIPF, CETP, APOE, LIPC, LPL, CEL, APOB, APOC3, PNLIPRP2, PNPLA4, PNLIP,
LIPA, CPT1B, APOA1, MTTP, PLB1, P4HB, CPT1A, DGAT2, PNLIPRP1

Link: http://www.hmdb.ca/metabolites/HMDB53462
